Set: cellular response to lipopolysaccharide (GO:0071222)
Species: Danio rerio
Database: FishEnrichr library GO Biological Process 2018
Set type: genes annotated to a Gene Ontology biological process

Genes (27):
- nr1h5 (nuclear receptor subfamily 1, group H, member 5)
- cxcl8a (C-X-C motif chemokine ligand 8a)
- cxcl19 (chemokine (C-X-C motif) ligand 19)
- LOC100334604
- cxcl11.7 (C-X-C motif chemokine ligand 11, tandem duplicate 7)
- LOC567656
- il17d (interleukin 17d)
- il17c (interleukin 17c)
- il13 (interleukin 13)
- LOC101883994
- cxcl20 (chemokine (C-X-C motif) ligand 20)
- nr1h3 (nuclear receptor subfamily 1, group H, member 3)
- si:dkey-15j16
- hhla2a
- hhla2b
- cxcl8b
- shpk (sedoheptulokinase)
- cxcl18b (chemokine (C-X-C motif) ligand 18b)
- LOC103909728 (uncharacterized LOC103909728)
- nr1h4 (nuclear receptor subfamily 1, group H, member 4)
- il17a/f3 (interleukin 17a/f3)
- si:ch211-241b2
- si:ch211-24o10
- si:dkey-22i16
- tet3 (tet methylcytosine dioxygenase 3)
- tet1 (tet methylcytosine dioxygenase 1)
- ldlra (low density lipoprotein receptor a)
